# CUGACUC

Organism: Gallus gallus
Source: miEAA, miRBase Seed family mature

microRNAs (1):
gga-miR-1676-5p
